Organism: Homo sapiens
Source: CellMarker 2.0
Tissue: Undefined
Condition: normal

Marker genes (2):
- CD44 (CD44 molecule (IN blood group)): review (PMID 31862128)
- ICOS (inducible T cell costimulator): review (PMID 31862128)

Cell type: Effector regulatory T(eTreg) cell, Undefined
Papers: Regulatory T(Treg) cells in health and autoimmune diseases: New insights from single cell analysis. Journal of autoimmunity 2019 (PMID 31862128)
